intracellular aspartate homeostasis
Rattus norvegicus, Gene Ontology annotations

A homeostatic process involved in the maintenance of a steady state level of aspartate within a cell.

Identifier: GO:0090459
Synonyms: aspartate homeostasis; cellular aspartate homeostasis
Parent terms: is a intracellular amino acid homeostasis
Aspect: biological process
Evidence codes: IMP mutant phenotype

Genes annotated directly (1):
- Acacb (acetyl-CoA carboxylase beta): involved in, IMP PMID:31709908
